Set: neural plate
Species: Danio rerio
Database: FishEnrichr library Phenotype GeneRIF
Set type: genes linked to the term through PubMed papers that mention both

Genes (9):
akt1, chrd, dkk1b, epb41l5, hoxb1b, mib1, pou5f3, tcf7l1a, znfl1
